Organism: Homo sapiens
Source: Harmonizome dataset Pathway Commons Protein-Protein Interactions
Set type: interacting protein
Association: protein-protein associations from low-throughput or high-throughput protein-protein interaction data
Measurement: association by data aggregation

Genes (5):
ATXN1, DLG4, LIG4, TRIP13, ZDHHC17

Set: SEMA4G
sema domain, immunoglobulin domain (Ig), transmembrane domain (TM) and short cytoplasmic domain, (semaphorin) 4G. Semaphorins are a large family of conserved secreted and membrane associated proteins which possess a semaphorin (Sema) domain and a PSI domain (found in plexins, semaphorins and integrins) in the N-terminal extracellular portion. Based on sequence and structural similarities, semaphorins are put into eight classes: invertebrates contain classes 1 and 2, viruses have class V, and vertebrates contain classes 3-7. Semaphorins serve as axon guidance ligands via multimeric receptor complexes, some (if not all) containing plexin proteins. Multiple transcript variants encoding different isoforms have been found for this gene. [provided by RefSeq, Feb 2011] (NCBI Entrez Gene Database, 57715)
Link: http://www.ncbi.nlm.nih.gov/gene/57715
